# acid phosphatase activity

Organism: Saccharomyces cerevisiae S288C
Source: Gene Ontology annotations
Aspect: molecular function
Evidence codes: IBA biological aspect of ancestor; IDA direct assay; IEA electronic annotation; IMP mutant phenotype; ISS sequence or structural similarity

Catalysis of the reaction: an orthophosphoric monoester + H2O = an alcohol + phosphate, with an acid pH optimum.

Genes annotated directly (8):
- DET1 (acid phosphatase DET1): enables, IDA PMID:19753119
- PHO5 (acid phosphatase PHO5): enables, IDA PMID:8817921; IEA
- PHO12 (acid phosphatase PHO12): enables, IDA (has input 1-naphthyl dihydrogen phosphate) PMID:8817921; IEA
- PHO3 (acid phosphatase PHO3): enables, IMP PMID:2676709; IEA
- YER134C (Mg-dependent acid phosphatase): enables, IDA PMID:11601995; IBA
- DIA3 (putative acid phosphatase DIA3): enables, IEA; ISS PMID:11063681
- PHO11 (acid phosphatase PHO11): enables, IDA (has input 1-naphthyl dihydrogen phosphate) PMID:8817921; IEA
- LTP1 (tyrosine protein phosphatase LTP1): enables, IEA

Identifier: GO:0003993
Parent terms: is a phosphatase activity
